Organism: Homo sapiens
Source: ChEA3 tissue library, breast
Content: genes co-expressed with the factor in samples of this tissue

Co-expressed genes (299):
CCDC50, SPRY2, KIRREL1, ANXA5, ETV4, ZNF697, IGF2BP2, LDHB, ARHGAP42, ETV1, PSAT1, KCNQ5, PLS3, GNG12, CCN3, WWTR1, CTNNAL1, NT5E, MSN, CEP170, MTMR2, NECTIN3, C4orf46, TEAD1, PAFAH1B1,
EXT1, FMNL2, CORO1C, UGT2B26P, SPRY4, SPRED1, VIM, CALU, LAMC1, GPX8, EXTL2, AP1S2, SLC24A5, AC108463.2, MID1, PTPRG, WDR35, DCT, SEPTIN10, POFUT1, TYR, FRG2DP, LOXL2, SYDE1, ADORA2B,
ABL2, IPO5, SDCBP, DPYSL2, ACSL4, RAB34, TOMM34, BAG2, EPHA2, ITM2C, QKI, PHLDA1, WLS, ARSB, E2F7, COX7BP1, PPP1R18, TXNDC5, RP11-686D22.7, SMARCA1, PIMREG, BCAT1, SLFN12, PPP2CB, DIAPH3,
PBK, CFL2, FXYD6P2, SMIM13, PRKCA, NCEH1, ADGRL2, ETS1, SDHAF3, SNX7, RAI14, IMPA1, DYRK3, NCAPG, COLGALT1, ARF4, SRGAP2D, YAP1, YWHAE, RCN1, KCTD14, LLPAC-136A2.1, ADAMTS3, B4GALT6, HOXD1,
IP6K1, TMED5, HMGA1, ENO1, PALM2AKAP2, TWSG1, RBFOX2, PNMA8A, DCAF1, CDCA7, ERLIN1, ERI1, UBASH3B, EVA1A, COTL1, ERRFI1, GNPDA1, IKBIP, SGCB, CDCA2, AC009237.17, AC009238.7, FOXD3, CEP55, KIF2C,
REP15, TXNDC12, TYMS, AXL, STAC, SLC5A4, CHST11, RP11-686D22.3, FOSL1, CDC42EP3, SACS, SNRNP40, CPOX, PLP1, TRAM2, CLIC1, ACO1, OPN1SW, PRKD3, CD320, RP13-644M16.5, CIP2A, WDR82, EIF5A, FERMT2,
KLHL15, ZC3HC1, RXRG, CLIC4, FRMD6, PGM1, AF001550.9, SPART, WDCP, POGLUT3, HEXB, XRCC6, SRPK1, LRRC42, PGBD1, HASPIN, POLR1E, GNAI1, SGCE, DCBLD2, BUB1, EHBP1, KDM4D, TPX2, CKAP2L,
PPP2R5D, CCDC82, FAM171A1, PAQR3, ITGB1, DEPDC1, IGSF11, ZIC2, JRKL, PFN1, POGLUT2, CDC20, CNN3, BDNF, HS2ST1, TUBB, FRMD5, SEPTIN11, MITF, PURG, TARS1, RGMB, TRIB2, GART, MIEF1,
MAPRE1, SLC39A14, UAP1, TUBB4A, AASDHPPT, LMNB2, FKBP1A, HEG1, ERCC6L, SH2B3, RP11-218E15.1, LPXN, HYCC1, EMC1, ARHGEF28, ACOT7, MAK16, CDC25A, BMS1P13, GSTO1, SOAT1, SUSD5, ANLN, ZW10, CBX3P7,
BTG3, INPP1, LZTS1, USB1, CAVIN1, DZIP1, TCF12, SZRD1, FXR2, DUSP6, KIFC3, CHM, NGF, HAUS6, WASF1, ELP5, UBLCP1, SNX12, SSRP1, PRNP, ZNHIT6, GBE1, RP11-72M10.2, KCTD9, MET,
PDGFC, STAM, KIF4A, KCNE5, MAMLD1, PHC2, FZD2, DOCK4, ADAM10, CASP3, STX2, BTBD3, LIX1L, ANKRD13C, PVR, SLC43A3, TNFRSF21, KIF20A, AATF, ADAM9, ANKRD33B, MICU3, C18orf54, QPCT, DHX33,
GATA6, PRPS1, PDP1, POLR3D, DNMBP, BUB1B, MGAT2, WWC2, EIF5A2, MIMS1, SIGMAR1, ATP6V1B2, ANTXR2, POPDC3, C1QBP, TNPO1, AP000445.1, SF3A3, POC1A, DPYD, ZC3H12C, NXN, YBX1, MSANTD4

Transcription factor: ETV5 (ETS variant transcription factor 5)
